Gene set: TG(20:4(8Z,11Z,14Z,17Z)/20:2n6/20:5(5Z,8Z,11Z,14Z,17Z))
Species: Homo sapiens
Database: Harmonizome dataset HMDB Metabolites of Enzymes
Link: http://www.hmdb.ca/metabolites/HMDB55622
Set type: metabolite
Association: protein-metabolite associations by manual literature curation
Measurement: association by literature curation

Genes (34):
- MGLL (monoglyceride lipase)
- APOA1 (apolipoprotein A1)
- CD36 (CD36 molecule (CD36 blood group))
- PNPLA3 (patatin like domain 3, 1-acylglycerol-3-phosphate O-acyltransferase)
- SLC27A1 (solute carrier family 27 member 1)
- LIPE (lipase E, hormone sensitive type)
- CETP (cholesteryl ester transfer protein)
- CPT2 (carnitine palmitoyltransferase 2)
- CES1 (carboxylesterase 1)
- LPL (lipoprotein lipase)
- CPT1A (carnitine palmitoyltransferase 1A)
- PNLIPRP1 (pancreatic lipase related protein 1)
- PLB1 (phospholipase B1)
- APOA4 (apolipoprotein A4)
- LIPG (lipase G, endothelial type)
- CPT1B (carnitine palmitoyltransferase 1B)
- MOGAT1 (monoacylglycerol O-acyltransferase 1)
- LIPC (lipase C, hepatic type)
- PNPLA4 (patatin like domain 4, phospholipase and triacylglycerol lipase)
- APOB (apolipoprotein B)
- LIPA (lipase A, lysosomal acid type)
- DGAT1 (diacylglycerol O-acyltransferase 1)
- APOC3 (apolipoprotein C3)
- MOGAT3 (monoacylglycerol O-acyltransferase 3)
- PNLIP (pancreatic lipase)
- MOGAT2 (monoacylglycerol O-acyltransferase 2)
- PNLIPRP2 (pancreatic lipase related protein 2 (gene/pseudogene))
- DGAT2 (diacylglycerol O-acyltransferase 2)
- P4HB (prolyl 4-hydroxylase subunit beta)
- APOE (apolipoprotein E)
- MTTP (microsomal triglyceride transfer protein)
- APOA5 (apolipoprotein A5)
- LIPF (lipase F, gastric type)
- CEL (carboxyl ester lipase)
